Organism: Danio rerio
Source: Alliance of Genome Resources disease annotations
Evidence codes: IEA electronic annotation

Associated genes (36):
- adamtsl7 (ADAMTS-like 7): implicated via orthology, IEA based on THSD4 (Hsa)
- mmp9 (matrix metallopeptidase 9): marker via orthology, IEA based on MMP9 (Hsa), Mmp9 (Rno) | implicated via orthology, IEA based on MMP9 (Hsa)
- col1a1a (collagen, type I, alpha 1a): marker via orthology, IEA based on COL1A1 (Hsa)
- mfap5 (microfibril associated protein 5): implicated via orthology, IEA based on MFAP5 (Hsa)
- cxcr3.1 (C-X-C motif chemokine receptor 3, tandem duplicate 1): marker via orthology, IEA based on CXCR3 (Hsa)
- loxa (lysyl oxidase a): implicated via orthology, IEA based on LOX (Hsa)
- timp2a (TIMP metallopeptidase inhibitor 2a): marker via orthology, IEA based on TIMP2 (Hsa)
- mmp2 (matrix metallopeptidase 2): marker via orthology, IEA based on Mmp2 (Rno)
- mylka (myosin, light chain kinase a): implicated via orthology, IEA based on MYLK (Hsa)
- cxcr3.2 (C-X-C motif chemokine receptor 3, tandem duplicate 2): marker via orthology, IEA based on CXCR3 (Hsa)
- flna (filamin A, alpha (actin binding protein 280)): marker via orthology, IEA based on FLNA (Hsa)
- actb2 (actin, beta 2): implicated via orthology, IEA based on ACT1 (Sce)
- myh11b (myosin, heavy chain 11b, smooth muscle): implicated via orthology, IEA based on MYH11 (Hsa)
- acta2 (actin alpha 2, smooth muscle): implicated via orthology, IEA based on ACT1 (Sce), ACTA2 (Hsa)
- serpine1 (serpin peptidase inhibitor, clade E (nexin, plasminogen activator inhibitor type 1), member 1): marker via orthology, IEA based on SERPINE1 (Hsa)
- prkg1l (protein kinase cGMP-dependent 1, like): implicated via orthology, IEA based on PRKG1 (Hsa)
- col6a3 (collagen, type VI, alpha 3): marker via orthology, IEA based on COL6A3 (Hsa)
- acta1b (actin alpha 1, skeletal muscle b): implicated via orthology, IEA based on ACT1 (Sce)
- myh11a (myosin, heavy chain 11a, smooth muscle): implicated via orthology, IEA based on MYH11 (Hsa)
- col1a1b (collagen, type I, alpha 1b): marker via orthology, IEA based on COL1A1 (Hsa)
- acta1a (actin alpha 1, skeletal muscle a): implicated via orthology, IEA based on ACT1 (Sce)
- actc1b (actin alpha cardiac muscle 1b): implicated via orthology, IEA based on ACT1 (Sce)
- mmp30 (matrix metallopeptidase 30): marker via orthology, IEA based on MMP12 (Hsa)
- mmp14a (matrix metallopeptidase 14a (membrane-inserted)): marker via orthology, IEA based on MMP14 (Hsa)
- actb1 (actin, beta 1): implicated via orthology, IEA based on ACT1 (Sce)
- timp2b (TIMP metallopeptidase inhibitor 2b): marker via orthology, IEA based on TIMP2 (Hsa)
- prkg1a (protein kinase cGMP-dependent 1a): implicated via orthology, IEA based on PRKG1 (Hsa)
- mylkb (myosin light chain kinase b): implicated via orthology, IEA based on MYLK (Hsa)
- prkg1b (protein kinase cGMP-dependent 1b): implicated via orthology, IEA based on PRKG1 (Hsa)
- adam10b (ADAM metallopeptidase domain 10b): marker via orthology, IEA based on Adam10 (Rno)
- mmp14b (matrix metallopeptidase 14b (membrane-inserted)): marker via orthology, IEA based on MMP14 (Hsa)
- acte1 (actin, epsilon 1): implicated via orthology, IEA based on ACT1 (Sce)
- foxe3 (forkhead box E3): implicated via orthology, IEA based on FOXE3 (Hsa)
- mir140 (microRNA 140): implicated via orthology, IEA based on MIR140 (Hsa)
- actc2 (actin, alpha, cardiac muscle 2): implicated via orthology, IEA based on ACT1 (Sce)
- cxcr3.3 (chemokine (C-X-C motif) receptor 3, tandem duplicate 3): marker via orthology, IEA based on CXCR3 (Hsa)

Further genes annotated to more specific terms (4):
tgfbr1a, tgfbr1b, tgfbr2a, tgfbr2b

Disease: thoracic aortic aneurysm
An aortic aneurysm that is located in the thoracic aorta.
Identifier: DOID:14004
Synonyms: thoracic aortic aneurysm and aortic dissection; THORACIC AORTIC ANEURYSM OR DISSECTION; Thoracic Aortic Aneurysms; Thoracic Aortic Aneurysms and Aortic Dissections; Thoracic Aortic Aneurysms and Dissections; thoracoabdominal aortic aneurysm
Parent terms: is a aortic aneurysm
Child terms with annotated genes: Loeys-Dietz syndrome 2 (2); Loeys-Dietz syndrome 1 (2)
